hypogonadism
Homo sapiens, Harmonizome dataset DISEASES Curated Gene-Disease Association Evidence Scores

A gonadal disease that is characterized by diminished functional activity of the gonads. (Human Disease Ontology, DOID_1924)

Set type: disease
Association: gene-disease associations by integrating evidence from manual literature curation
Measurement: association by literature curation

Genes (17):
- ANOS1 (anosmin 1)
- CHD7 (chromodomain helicase DNA binding protein 7)
- DUSP6 (dual specificity phosphatase 6)
- FGF17 (fibroblast growth factor 17)
- FGF8 (fibroblast growth factor 8)
- FGFR1 (fibroblast growth factor receptor 1)
- FLRT3 (fibronectin leucine rich transmembrane protein 3)
- GNRH1 (gonadotropin releasing hormone 1)
- HS6ST1 (heparan sulfate 6-O-sulfotransferase 1)
- IL17RD (interleukin 17 receptor D)
- NSMF (NMDA receptor synaptonuclear signaling and neuronal migration factor)
- PROK2 (prokineticin 2)
- PROKR2 (prokineticin receptor 2)
- SEMA3A (semaphorin 3A)
- SOX10 (SRY-box transcription factor 10)
- SPRY4 (sprouty RTK signaling antagonist 4)
- WDR11 (WD repeat domain 11)
